CLXN (Homo sapiens): relations recorded in curated interaction databases

CLXN interacts with AKAP9 (BioGRID) [PMID 33961781]; HDAC6 (BioGRID) [PMID 33961781]; HERC2 (BioGRID) [PMID 33961781]; HNF4A (BIND) [PMID 14988562]; NEURL4 (BioGRID) [PMID 33961781]; PACSIN2 (BioGRID) [PMID 33961781]; PDE4DIP (BioGRID) [PMID 33961781]; SCYL1 (BioGRID) [PMID 33961781]; SNX9 (BioGRID) [PMID 33961781].
CLXN is in a complex with ODAD1 (IntAct) [PMID 14681455, 25192045, 35006274]; ODAD2 (IntAct) [PMID 14681455, 25192045, 35006274]; ODAD3 (IntAct) [PMID 14681455, 25192045, 35006274]; ODAD4 (IntAct) [PMID 14681455, 25192045, 35006274].